Set: morphogenesis of an epithelium (GO:0002009)
Species: Drosophila melanogaster
Database: FlyEnrichr library GO Biological Process GeneRIF
Set type: genes linked to the term through PubMed papers that mention both

Genes (11):
AdamTS-A asp bsk ds ey fra mud Rab35 shg wg wit
